Relations of Homo sapiens ZMYM6 in curated interaction databases, through Pathway Commons

ZMYM6 interacts with ACOT12 (IntAct/BioGRID) [PMID 28514442, 33961781]; ACTB (BioGRID) [PMID 33961781]; AK4 (BioGRID) [PMID 33961781]; ASF1A (BioGRID) [PMID 34079125]; ASH2L (BioGRID) [PMID 34079125]; ATXN1 (IntAct) [PMID 32814053]; BANP (IntAct/BioGRID) [PMID 32296183]; BEND2 (IntAct/BioGRID) [PMID 32296183]; BLK (BioGRID) [PMID 33961781]; C1QTNF1 (BioGRID) [PMID 33961781]; CCDC89 (IntAct/BioGRID) [PMID 28514442, 33961781]; CD6 (BioGRID) [PMID 33961781]; CDA (IntAct/BioGRID) [PMID 28514442, 33961781]; CRTAC1 (IntAct/BioGRID) [PMID 28514442, 33961781]; CRYAA (BioGRID) [PMID 33961781]; CTCF (IntAct/BioGRID) [PMID 32296183]; CTDSP2 (IntAct/BioGRID) [PMID 26186194, 28514442, 33961781]; CTNNBL1 (BioGRID) [PMID 33961781]; DEF8 (IntAct/BioGRID) [PMID 28514442, 33961781]; DYNLL1 (BioGRID) [PMID 33961781, 35271311]; DYNLL2 (BioGRID) [PMID 33961781, 35271311]; EEF1A2 (BioGRID) [PMID 33961781]; EMILIN1 (IntAct/BioGRID) [PMID 28514442, 33961781]; ENTHD1 (BioGRID) [PMID 33961781]; FCN1 (BioGRID) [PMID 33961781].
ZMYM6 interacts with FHL3 (IntAct/BioGRID) [PMID 26186194, 28514442, 33961781]; FHL5 (IntAct/BioGRID) [PMID 26186194, 28514442, 33961781]; FLNA (IntAct) [PMID 32814053]; FOS (IntAct) [PMID 20195357]; GCSAML (BioGRID) [PMID 33961781]; GRB2 (IntAct/BioGRID) [PMID 28514442, 33961781]; HAVCR2 (IntAct/BioGRID) [PMID 28514442, 33961781]; HDAC7 (IntAct/BioGRID) [PMID 26186194, 28514442, 33961781]; HSPA5 (BioGRID) [PMID 36042349]; HTT (IntAct) [PMID 32814053]; ISCA2 (BioGRID) [PMID 33961781]; KLHL13 (IntAct/BioGRID) [PMID 19615732]; LDOC1 (BioGRID) [PMID 33961781]; LMNA (BioGRID) [PMID 24623722]; LMO2 (IntAct/BioGRID) [PMID 28514442, 33961781]; LSP1 (IntAct/BioGRID) [PMID 28514442, 33961781]; LTBR (BioGRID) [PMID 26186194]; LZTS2 (IntAct/BioGRID) [PMID 28514442, 33961781]; MAT2A (IntAct) [PMID 32814053]; NFYC (IntAct/BioGRID) [PMID 32296183]; NOL4 (BioGRID) [PMID 33961781]; NRF1 (IntAct/BioGRID) [PMID 32296183]; NUDT10 (BioGRID) [PMID 33961781]; OCM2 (BioGRID) [PMID 33961781]; OPTN (IntAct/BioGRID) [PMID 28514442, 33961781].
ZMYM6 interacts with PAGE1 (BioGRID) [PMID 33961781]; PCBD1 (BioGRID) [PMID 33961781]; PIAS4 (IntAct) [PMID 32814053]; PLEKHO2 (IntAct/BioGRID) [PMID 26186194, 28514442, 33961781]; PLS1 (BioGRID) [PMID 33961781]; PNMA2 (BioGRID) [PMID 33961781]; POU2F1 (IntAct/BioGRID) [PMID 32296183]; PPWD1 (BioGRID) [PMID 33961781]; PRDX3 (BioGRID) [PMID 33961781]; PRPH (BioGRID) [PMID 34079125]; PTS (BioGRID) [PMID 33961781]; QPRT (IntAct/BioGRID) [PMID 26186194, 28514442, 33961781]; RFPL4B (IntAct/BioGRID) [PMID 26186194, 28514442, 33961781]; SINHCAF (IntAct/BioGRID) [PMID 28514442, 33961781]; SOD1 (IntAct) [PMID 32814053]; STAG3L4 (BioGRID) [PMID 33961781]; TAB1 (BioGRID) [PMID 33961781]; TIMP2 (IntAct/BioGRID) [PMID 26186194, 28514442, 33961781]; TMEM59 (BioGRID) [PMID 33961781]; TNFAIP6 (BioGRID) [PMID 33961781]; TPGS2 (IntAct/BioGRID) [PMID 28514442]; TPH1 (IntAct) [PMID 32814053]; TRAF1 (IntAct/BioGRID) [PMID 28514442, 33961781]; TRIP6 (BioGRID) [PMID 33961781]; TUBB4B (BioGRID) [PMID 33961781].
ZMYM6 interacts with TUFM (IntAct/BioGRID) [PMID 28514442, 33961781]; UCHL3 (IntAct/BioGRID) [PMID 26186194, 28514442, 33961781]; VAMP3 (BioGRID) [PMID 33961781]; ZBTB24 (IntAct/BioGRID) [PMID 32296183]; ZNF18 (IntAct/BioGRID) [PMID 28514442, 33961781]; ZNF232 (IntAct/BioGRID) [PMID 28514442, 33961781]; ZNF263 (IntAct/BioGRID) [PMID 28514442, 33961781]; ZNF460 (BioGRID) [PMID 33961781]; ZNF707 (IntAct/BioGRID) [PMID 26186194, 28514442]; ZNF76 (IntAct/BioGRID) [PMID 32296183]; ZNF767P (BioGRID) [PMID 33961781]; ZSCAN21 (BioGRID) [PMID 33961781].